Oryza meyeriana var. granulata: curated Gene Ontology annotations
Source: UniProt-GOA
Evidence codes: ISS sequence or structural similarity

plastid (cellular component, GO:0009536)
- matK (Maturase): located in, ISS PMID:10588717
